HSD17B12
Homo sapiens, miEAA, miRTarBase mature

microRNAs (124):
- hsa-miR-103b
- hsa-miR-1205
- hsa-miR-1227-3p
- hsa-miR-1247-3p
- hsa-miR-1267
- hsa-miR-1273h-5p
- hsa-miR-1288-5p
- hsa-miR-129-5p
- hsa-miR-1304-3p
- hsa-miR-1307-3p
- hsa-miR-142-3p
- hsa-miR-149-3p
- hsa-miR-155-5p
- hsa-miR-191-5p
- hsa-miR-1910-3p
- hsa-miR-1915-3p
- hsa-miR-1972
- hsa-miR-199a-3p
- hsa-miR-199b-3p
- hsa-miR-205-3p
- hsa-miR-2113
- hsa-miR-222-5p
- hsa-miR-24-3p
- hsa-miR-29a-5p
- hsa-miR-30a-3p
- hsa-miR-30b-3p
- hsa-miR-30c-1-3p
- hsa-miR-30c-2-3p
- hsa-miR-30d-3p
- hsa-miR-30e-3p
- hsa-miR-3129-5p
- hsa-miR-3160-3p
- hsa-miR-3163
- hsa-miR-340-3p
- hsa-miR-3614-5p
- hsa-miR-367-5p
- hsa-miR-3680-3p
- hsa-miR-3689a-3p
- hsa-miR-3689b-3p
- hsa-miR-3689c
- hsa-miR-3689d
- hsa-miR-3714
- hsa-miR-371b-5p
- hsa-miR-373-5p
- hsa-miR-381-3p
- hsa-miR-382-3p
- hsa-miR-383-3p
- hsa-miR-4252
- hsa-miR-4280
- hsa-miR-4284
- hsa-miR-4418
- hsa-miR-4423-5p
- hsa-miR-4466
- hsa-miR-4474-3p
- hsa-miR-4494
- hsa-miR-450b-5p
- hsa-miR-4537
- hsa-miR-455-3p
- hsa-miR-4638-5p
- hsa-miR-4684-5p
- hsa-miR-4698
- hsa-miR-4726-3p
- hsa-miR-4728-5p
- hsa-miR-4771
- hsa-miR-4772-3p
- hsa-miR-4793-3p
- hsa-miR-494-3p
- hsa-miR-5010-3p
- hsa-miR-507
- hsa-miR-508-5p
- hsa-miR-509-3-5p
- hsa-miR-509-5p
- hsa-miR-510-3p
- hsa-miR-5186
- hsa-miR-518a-5p
- hsa-miR-527
- hsa-miR-542-3p
- hsa-miR-548an
- hsa-miR-548aw
- hsa-miR-548c-3p
- hsa-miR-557
- hsa-miR-5692a
- hsa-miR-5698
- hsa-miR-598-5p
- hsa-miR-6134
- hsa-miR-616-5p
- hsa-miR-633
- hsa-miR-6499-3p
- hsa-miR-6501-3p
- hsa-miR-6501-5p
- hsa-miR-6511a-5p
- hsa-miR-6511b-5p
- hsa-miR-6512-3p
- hsa-miR-6516-5p
- hsa-miR-6720-5p
- hsa-miR-6741-3p
- hsa-miR-675-5p
- hsa-miR-6764-5p
- hsa-miR-6771-3p
- hsa-miR-6779-5p
- hsa-miR-6780a-5p
- hsa-miR-6785-5p
- hsa-miR-6788-5p
- hsa-miR-6799-5p
- hsa-miR-6807-5p
- hsa-miR-6811-5p
- hsa-miR-6827-3p
- hsa-miR-6840-3p
- hsa-miR-6849-3p
- hsa-miR-6851-5p
- hsa-miR-6880-5p
- hsa-miR-6883-5p
- hsa-miR-7106-5p
- hsa-miR-7108-5p
- hsa-miR-744-3p
- hsa-miR-766-3p
- hsa-miR-7703
- hsa-miR-7705
- hsa-miR-7847-3p
- hsa-miR-7977
- hsa-miR-8063
- hsa-miR-874-3p
- hsa-miR-887-5p
- hsa-miR-936
